nucellar epidermis, flower
Oryza sativa, Plant Cell Marker DataBase

Plant Ontology: PO:0008006
Tissue: flower

Markers, experimental evidence (1):
- LOC4331090 (phosphate transporter PHO1-2-like): PMID 32484878
